malignant mesothelioma
Xenopus tropicalis, Alliance of Genome Resources disease annotations

A cell type cancer that has material basis in mesothelial tissue that develops from the thin layer of tissue that covers many of the internal organs. Exposure to airborne asbestos particles increases one's risk of developing malignant mesothelioma.

Identifier: DOID:1790
Synonyms: advanced malignant mesothelioma; asbestos-related malignant mesothelioma; diffuse malignant mesothelioma; malignant tumor of mesothelium; MESOM; somatic mesothelioma
Parent terms: is a squamous cell carcinoma; is a Mesothelioma; is a Lung Neoplasms
Child terms with annotated genes: peritoneal mesothelioma (1); malignant pleural mesothelioma (15)
Evidence codes: IEA electronic annotation

Associated genes (12):
- acvr1b (activin A receptor type 1B): implicated via orthology, IEA based on ACVR1B (Hsa)
- ada (adenosine deaminase): marker via orthology, IEA based on ADA (Hsa)
- htra1 (htra serine peptidase 1): marker via orthology, IEA based on HTRA1 (Hsa)
- htra4 (htra serine peptidase 4): marker via orthology, IEA based on HTRA1 (Hsa)
- bcl10 (BCL10, immune signaling adaptor): implicated via orthology, IEA based on BCL10 (Hsa)
- mcam (melanoma cell adhesion molecule): marker via orthology, IEA based on Mcam (Rno)
- XB22062350 (provisional ortholog of N-acetyltransferase 2): implicated via orthology, IEA based on NAT2 (Hsa)
- wt1 (WT1 transcription factor): implicated via orthology, IEA based on WT1 (Hsa)
- gstm1 (glutathione S-transferase mu 1): implicated via orthology, IEA based on GSTM1 (Hsa)
- xrcc1 (X-ray repair complementing defective repair in Chinese hamster cells 1): implicated via orthology, IEA based on XRCC1 (Hsa)
- setd2 (SET domain containing 2): implicated via orthology, IEA based on SETD2 (Hsa)
- ada.2 (adenosine deaminase, gene 2): marker via orthology, IEA based on ADA (Hsa)

Further genes annotated to more specific terms (15):
kdm6a, fxr1, ezh2, ncoa2, emx2, slc7a5, chrna7, mlh1, nf2, il7r, fmr1, bap1, frx1l, traf7, smo
